# sepal giant cell development

Organism: Arabidopsis thaliana
Source: Gene Ontology annotations
Aspect: biological process
Evidence codes: IMP mutant phenotype

The process aimed at the progression of a sepal giant cell over time, from initial commitment of the cell to a specific fate, to the fully functional differentiated cell.

Genes annotated directly (1):
- LGO (LOSS OF GIANT CELLS FROM ORGANS): acts upstream of or within, IMP PMID:20485493

Identifier: GO:0090393
Parent terms: is a cell development; part of sepal giant cell differentiation
